Diplopia
Rattus norvegicus, Rat Genome Database disease ontology annotations

A visual symptom in which a single object is perceived by the visual cortex as two objects rather than one. Disorders associated with this condition include REFRACTIVE ERRORS; STRABISMUS; OCULOMOTOR NERVE DISEASES; TROCHLEAR NERVE DISEASES; ABDUCENS NERVE DISEASES; and diseases of the BRAIN STEM and OCCIPITAL LOBE.

Identifier: DOID:9003286
Synonyms: Cortical Diplopia; cortical diplopias; Diplopias; Double Vision; Horizontal Diplopia; Horizontal Diplopias
Parent terms: is a Vision Disorders
Evidence codes: ISO sequence orthology

Genes annotated directly (10):
- Kcnc3 (potassium voltage-gated channel subfamily C member 3): ISO from ClinVar PMID:16501573
- Afg3l2 (AFG3 like matrix AAA peptidase subunit 2): ISO from ClinVar PMID:20725928
- Col4a1 (collagen type IV alpha 1 chain): ISO from ClinVar PMID:23225343
- Kcna1 (potassium voltage-gated channel subfamily A member 1): ISO from ClinVar PMID:28492532
- Polg (DNA polymerase gamma, catalytic subunit): ISO from ClinVar PMID:12210792
- Cacna1s (calcium voltage-gated channel subunit alpha1 S): ISO from ClinVar PMID:25741868
- Grid2 (glutamate ionotropic receptor delta type subunit 2): ISO from ClinVar PMID:25741868
- Rnaseh1 (ribonuclease H1): ISO from ClinVar PMID:25741868
- Gnas (GNAS complex locus): ISO from ClinVar PMID:11784876
- Scn8a (sodium voltage-gated channel alpha subunit 8): ISO from ClinVar PMID:25741868

Genes annotated directly: ISO from ClinVar (4):
Pmpcb, mt-Co1, Ift140, Elovl4
